# positive regulation of translation initiation in response to endoplasmic reticulum stress (GO:0036494)

Organism: Homo sapiens
Source: miEAA, GO Annotations indirect mature

microRNAs (24):
- hsa-miR-127-5p
- hsa-miR-181a-2-3p
- hsa-miR-192-5p
- hsa-miR-200c-3p
- hsa-miR-24-3p
- hsa-miR-30a-5p
- hsa-miR-335-5p
- hsa-miR-376a-5p
- hsa-miR-3928-5p
- hsa-miR-4284
- hsa-miR-4435
- hsa-miR-4733-5p
- hsa-miR-4755-3p
- hsa-miR-4764-3p
- hsa-miR-485-5p
- hsa-miR-543
- hsa-miR-544a
- hsa-miR-548av-5p
- hsa-miR-548k
- hsa-miR-5693
- hsa-miR-6079
- hsa-miR-6806-3p
- hsa-miR-8054
- hsa-miR-8060
